# Lacrimation Abnormality

Organism: Homo sapiens
Source: Harmonizome dataset DisGeNET Gene-Disease Associations
Set type: disease
Association: gene-disease associations curated from genetic association studies
Measurement: genetic association by data aggregation from genome-wide association and other genetic association studies

Abnormality of tear production. (Human Phenotype Ontology, HP_0000632)

Genes (29):
ARID1A ARID1B ARID2 BAZ1B CHD7 CLIP2 DPF2 ELN EYA1 GTF2I GTF2IRD1 LIFR LIMK1 OCRL PAX3 RFC2 SCN9A SEMA3E SIX1 SMARCA4 SMARCB1 SMARCC2 SMARCE1 SOX11 SOX4
TBL2 TP63 TWIST2 UBR1

Link: https://www.disgenet.org/browser/0/1/0/C4021801
